Organism: Macaca mulatta
Source: Gene Ontology annotations
Aspect: biological process
Evidence codes: IEA electronic annotation

Genes annotated directly: involved in, IEA (4):
ITGAV ITGB3 NR1H2 NR1H3

Further genes annotated to more specific terms (16):
EGF, APOC1, APOA2, SHH, AKT1, ADIPOQ, FIS1, APOC1A, MAPK3, IRS2, CRY1, PCSK9, CRY2, KCNK9, AKT2, THBS1

GO term: negative regulation of lipid transport
Any process that stops, prevents, or reduces the frequency, rate or extent of the directed movement of lipids into, out of or within a cell, or between cells, by means of some agent such as a transporter or pore.
Identifier: GO:0032369
Synonyms: down regulation of lipid transport; down-regulation of lipid transport; downregulation of lipid transport
Parent terms: is a regulation of lipid transport; is a negative regulation of transport; is a negative regulation of lipid localization
Regulates: negatively regulates lipid transport
Child terms with annotated genes: negative regulation of sterol transport (8); negative regulation of intracellular lipid transport (1); negative regulation of fatty acid transport (5); negative regulation of steroid hormone secretion (3)
